Organism: Homo sapiens
Source: Rat Genome Database disease ontology annotations
Evidence codes: EXP inferred from experiment; IAGP association of genotype and phenotype; ISS sequence or structural similarity

Genes annotated directly (1):
- PCDH15 (protocadherin related 15): EXP from CTD; IAGP from ClinVar; IAGP from OMIM; 13 more

Disease: autosomal recessive nonsyndromic deafness 23
An autosomal recessive nonsyndromic deafness that is characterized by prelingual onset with severe to profound, stable hearing loss and has material basis in mutation in the PCDH15 gene on chromosome 10q21.
Identifier: DOID:0110481
Synonyms: autosomal recessive deafness 23; AUTOSOMAL RECESSIVE NONSYNDROMIC HEARING LOSS 23; DFNB23
Parent terms: is a autosomal recessive nonsyndromic deafness
